Organism: Homo sapiens
Source: DrugCentral

Targets (5):
- ABCB1 (ATP binding cassette subfamily B member 1): pIC50 4.17; transporter
- CYP1A2 (cytochrome P450 family 1 subfamily A member 2): pKi 4.921; enzyme
- CYP2C9 (cytochrome P450 family 2 subfamily C member 9): pKi 4.921; enzyme
- CYP3A4 (cytochrome P450 family 3 subfamily A member 4): pKi 5.629; enzyme
- UGT1A1 (UDP glucuronosyltransferase family 1 member A1): pKi 5.721; enzyme

Compound: atazanavir
